Organism: Caenorhabditis elegans
Source: WormBase anatomy annotations

Genes expressed here (24):
- itr-1 (Inositol 1,4,5-trisphosphate receptor itr-1): WBPaper00026608
- cysl-1 (Cysteine synthase 1): WBPaper00040881
- plc-3 (1-phosphatidylinositol 4,5-bisphosphate phosphodiesterase gamma plc-3): WBPaper00032000
- egl-5 (Homeobox protein egl-5): WBPaper00003426
- etr-1 (RRM domain-containing protein): WBPaper00003747; WBPaper00038444
- lev-11 (Levamisole resistant protein 11;Tropomyosin;Tropomyosin isoforms a/b/d/f;Tropomyosin isoforms c/e): WBPaper00002237
- myo-3 (Myosin-3): uncertain, WBPaper00001014
- unc-38 (Acetylcholine receptor subunit alpha-type unc-38): WBPaper00038246 | uncertain, WBPaper00029114
- smp-1 (Sema domain-containing protein;Semaphorin-1A): WBPaper00005258
- unc-29 (Acetylcholine receptor subunit beta-type unc-29): WBPaper00038246
- unc-15 (Paramyosin): uncertain, WBPaper00001014
- unc-63 (Acetylcholine receptor subunit alpha-type unc-63): WBPaper00038246
- tni-3 (Troponin I 3): WBPaper00006358
- unc-45 (UNC-45/Cro1/She4 central domain-containing protein): WBPaper00003891
- unc-68 (Ryanodine receptor): uncertain, WBPaper00005595
- unc-7 (Innexin;Innexin unc-7): WBPaper00047129
- plx-1 (Sema domain-containing protein): WBPaper00013415
- gsa-1 (Guanine nucleotide-binding protein G(s) subunit alpha): WBPaper00002864
- acr-16 (Acetylcholine receptor subunit alpha-type acr-16): WBPaper00038246
- rig-6 (Contactin rig-6): WBPaper00041705
- ccpp-1 (Cytosolic carboxypeptidase 1): WBPaper00040278
- fli-1 (Protein flightless-1 homolog): uncertain, WBPaper00030927
- mab-23 (DM domain-containing protein mab-23): uncertain, WBPaper00005463
- unc-103 (Cyclic nucleotide-binding domain-containing protein;Potassium voltage-gated channel unc-103): uncertain, WBPaper00027020

Structure: gubernacular retractor muscle
Identifier: WBbt:0005825
Parent terms: is a gubernacular muscle
